# paranodal junction

Organism: Rattus norvegicus
Source: Gene Ontology annotations
Aspect: cellular component
Evidence codes: IDA direct assay; IEA electronic annotation; ISO sequence orthology; ISS sequence or structural similarity

A highly specialized cell-cell junction found in vertebrates, which forms between a neuron and a glial cell, and has structural similarity to Drosophila septate junctions. It flanks the node of Ranvier in myelinated nerve and electrically isolates the myelinated from unmyelinated nerve segments and physically separates the voltage-gated sodium channels at the node from the cluster of potassium channels underneath the myelin sheath.

Genes annotated directly (11):
- Kcna2 (potassium voltage-gated channel subfamily A member 2): located in, IEA
- Akr1b1 (aldo-keto reductase family 1 member B1): located in, IDA PMID:1650113
- Cntnap1 (contactin associated protein 1): located in, IEA
- Cldn19 (claudin 19): located in, IEA; ISO
- Marveld2 (MARVEL domain containing 2): located in, ISO
- Sirt2 (sirtuin 2): located in, IDA PMID:17344398; IDA PMID:21949390; ISS; IEA; 1 more
- Ank2 (ankyrin 2): is active in, ISO
- Cntnap2 (contactin associated protein 2): located in, IEA
- Nfasc (neurofascin): located in, ISO
- Sptan1 (spectrin, alpha, non-erythrocytic 1): is active in, ISO
- Jam3 (junctional adhesion molecule 3): located in, ISO

Identifier: GO:0033010
Synonyms: axoglial septate junction; paranodal axoglial junction; paranodal septate junction
Parent terms: is a cell-cell junction
